# Cercopithecine betaherpesvirus 5 deoxyuridine triphosphatase (gene: UL72)

Organism: Homo sapiens
Source: Enrichr library Virus-Host PPI P-HIPSTer 2020
Set type: human proteins that interact, or are predicted to interact, with a virus or viral protein
Resource: http://phipster.org/

Genes (31):
- APP (amyloid beta precursor protein)
- ARHGEF4 (Rho guanine nucleotide exchange factor 4)
- ARRB2 (arrestin beta 2)
- ATM (ATM serine/threonine kinase)
- B2M (beta-2-microglobulin)
- BAG3 (BAG cochaperone 3)
- CD8A (CD8 subunit alpha)
- CUL1 (cullin 1)
- CUL3 (cullin 3)
- DUT (deoxyuridine triphosphatase)
- EGFR (epidermal growth factor receptor)
- ELAVL1 (ELAV like RNA binding protein 1)
- EP300 (EP300 lysine acetyltransferase)
- ERVK-9 (endogenous retrovirus group K member 9)
- ESR1 (estrogen receptor 1)
- FN1 (fibronectin 1)
- GRB2 (growth factor receptor bound protein 2)
- ITGA4 (integrin subunit alpha 4)
- KIR3DS1 (killer cell immunoglobulin like receptor, three Ig domains and short cytoplasmic tail 1)
- LILRB1 (leukocyte immunoglobulin like receptor B1)
- LILRB2 (leukocyte immunoglobulin like receptor B2)
- NPM1 (nucleophosmin 1)
- PFAS (phosphoribosylformylglycinamidine synthase)
- PSMD4 (proteasome 26S subunit ubiquitin receptor, non-ATPase 4)
- SQSTM1 (sequestosome 1)
- SRC (SRC proto-oncogene, non-receptor tyrosine kinase)
- STAT1 (signal transducer and activator of transcription 1)
- STAT3 (signal transducer and activator of transcription 3)
- SUMO2 (small ubiquitin like modifier 2)
- TP53 (tumor protein p53)
- VCAM1 (vascular cell adhesion molecule 1)
